12629520-Table2
Homo sapiens, Harmonizome dataset GeneSigDB Published Gene Signatures

Study: PMID:12629520
Link: http://genesigdb.org/genesigdb/signaturedetail.jsp?signatureId=12629520-Table2
Set type: PubMedID
Association: gene-PubMedID associations by PubMedID of publication reporting gene signature
Measurement: association by data aggregation

Genes (18):
NME1, NPEPPS, HOXB7, AKAP1, BLMH, SLC25A11, GPS2, COX11, PHB1, NUP88, BECN1, ACADVL, PFN1, P4HB, ARHGDIA, CDC6, STAT5A, NMT1
